Gene list: Cardiac Muscle cell - Heart
Species: Homo sapiens
Database: Enrichr library HuBMAP ASCTplusB augmented 2022
Set type: marker genes of a cell type
Resource: https://hubmapconsortium.github.io/ccf-asct-reporter/

Genes (105):
HACD1, CKMT2, TRDN, APOBEC2, NRAP, MYOM1, FABP3, CASQ2, KBTBD12, XIRP1, CMYA5, RBM20, HRH2, KCNJ5, CCDC141, LPL, HHATL, MYH6, STYXL2, RBFOX1, NKX2-5, MB, ASB2, SPHKAP, TRIM55,
DMD, CTNNA3, CACNB2, AKAP6, SMPX, MYLK3, NPY6RP, ACTN2, KLHL7, TNNI3, CHRM2, UNC45B, CKM, SMYD2, POPDC2, MYO18B, MYOM2, HSPB7, MYH7B, TECRL, FHL2, NPPA, ABCC9, MYPN, LMOD3,
DES, RYR2, EEF1A2, MLIP, SMYD1, TNNC1, HRC, HAND1, MYOZ2, LMOD2, MTUS2, HSPB3, ASB11, PFKM, MTFR1L, COX6A2, PPP1R3A, CLIC5, TRIM54, NMRK2, DUSP26, ACACB, TRIM63, MYBPC3, MYL2,
SRL, TXLNB, LDB3, SCN5A, MYH7, ADPRHL1, TTN, PLN, SORBS1, ALPK2, KLHL30, GALNT17, KCNN2, COBL, SPTB, ATP1A3, SGCA, PDHA1, SLC2A4, FILIP1, RHOQ, CORIN, CSRP3, CADPS, SDHA,
MYL7, IDH3A, ANKH, TCAP, KLHL31
